sensitive to cobalt
Schizosaccharomyces pombe, PomBase single-locus phenotype annotations

A phenotype observed in the vegetative growth phase of the life cycle in which cells show increased sensitivity to cobalt ions.

Identifier: FYPO:0001245
Synonyms: hypersensitive to cobalt; sensitive to cobalt during vegetative growth; sensitive to cobalt ions
Parent terms: is a increased sensitivity to chemical during vegetative growth

Genes whose perturbation gives this phenotype (192):
- mrpl1: mrpl1delta (deletion, cell growth assay) PMID:27053105
- ppt1: ppt1delta (deletion, cell growth assay) PMID:27053105
- dsc2: dsc2delta (deletion, cell growth assay) PMID:22806344; dsc2delta (deletion, cell growth assay) PMID:27053105; dsc2delta (deletion, cell growth assay) PMID:21504829; 4 more
- his1 (ATP phosphoribosyltransferase): his1delta (deletion, cell growth assay) PMID:22806344
- ubx3: ubx3delta (deletion, cell growth assay) PMID:28821619
- ryh1: ryh1delta (deletion, cell growth assay) PMID:27053105
- atp10: atp10delta (deletion, cell growth assay) PMID:27053105
- toe1 (protein toe1): toe1delta (deletion, cell growth assay) PMID:37787768
- dsk2: dsk2delta (deletion, cell growth assay) PMID:22806344
- pdp1: pdp1delta (deletion, cell growth assay) PMID:22806344
- cay1: cay1delta (deletion, cell growth assay) PMID:22806344
- usp102: usp102delta (deletion, cell growth assay) PMID:37787768
- mbx1 (DNA-binding transcription factor, MADS-box Mbx1): mbx1delta (deletion, cell growth assay) PMID:37787768
- mde4 (microtubule-site clamp monopolin complex subunit Mde4): mde4delta (deletion, cell growth assay) PMID:37787768
- mpr1: mpr1delta (deletion, cell growth assay) PMID:37787768
- ric1: ric1delta (deletion, cell growth assay) PMID:37787768
- rps23: rps23delta (deletion, cell growth assay) PMID:22806344; rps23delta (deletion, cell growth assay) PMID:27053105; rps23delta (deletion, cell growth assay) PMID:29083304
- big1: big1delta (deletion, cell growth assay) PMID:27053105
- cph1: cph1delta (deletion, cell growth assay) PMID:37787768
- mhf1: mhf1delta (deletion, cell growth assay) PMID:37787768
- prz1: prz1delta (deletion, cell growth assay) PMID:37787768
- SPOM_SPAC750.08C: SPAC750.08cdelta (deletion, cell growth assay) PMID:22806344
- grn1 (GTPase Grn1): grn1delta (deletion, cell growth assay) PMID:37787768
- rpm2: rpm2delta (deletion, cell growth assay) PMID:37787768
- cch1: cch1delta (deletion, cell growth assay) PMID:22806344
- med6: med6delta (deletion, cell growth assay) PMID:37787768; med6delta (deletion, cell growth assay) PMID:27053105
- dps1 (decaprenyl diphosphate synthase subunit Dps1): dps1delta (deletion, cell growth assay) PMID:27053105
- coq3: coq3delta (deletion, cell growth assay) PMID:27053105
- hhp1: hhp1delta (deletion, cell growth assay) PMID:37787768
- php5 (CCAAT-binding factor complex histone fold subunit Php5): php5delta (deletion, cell growth assay) PMID:27053105
- rga8: rga8delta (deletion, cell growth assay) PMID:27053105
- pub1: pub1delta (deletion, cell growth assay) PMID:37787768; pub1delta (deletion, cell growth assay) PMID:27053105
- kti12: kti12delta (deletion, cell growth assay) PMID:27053105
- caf1: caf1delta (deletion, cell growth assay) PMID:27053105
- cyp9: cyp9delta (deletion, cell growth assay) PMID:27053105
- rgp1: rgp1delta (deletion, cell growth assay) PMID:27053105
- sre1: sre1-ERG (amino_acid_mutation, Knockdown, cell growth assay) PMID:27811944; sre1-M410E (amino_acid_mutation, Not assayed or wild type, cell growth assay) PMID:23729666; sre1-A66T (nucleotide_mutation, Not assayed or wild type, cell growth assay) PMID:28821619; 19 more
- spt7: spt7delta (deletion, cell growth assay) PMID:37787768
- lcf2: lcf2delta (deletion, cell growth assay) PMID:37787768
- bst1: bst1delta (deletion, cell growth assay) PMID:37787768
- bem46: bem46delta (deletion, cell growth assay) PMID:34984977
- kin1: kin1delta (deletion, cell growth assay) PMID:22806344; kin1delta (deletion, cell growth assay) PMID:37787768; kin1delta (deletion, cell growth assay) PMID:27053105
- spg4: spg4delta (deletion, cell growth assay) PMID:22806344
- rkr1: rkr1delta (deletion, cell growth assay) PMID:22806344
- med10: med10delta (deletion, cell growth assay) PMID:27053105
- cmc2: cmc1delta (deletion, cell growth assay) PMID:37787768
- pom1: pom1delta (deletion, cell growth assay) PMID:37787768
- tom70: tom70delta (deletion, cell growth assay) PMID:27053105
- ace2: ace2delta (deletion, cell growth assay) PMID:37787768
- hfl1: hfl1delta (deletion, cell growth assay) PMID:30451685; hfl1-Y398A (amino_acid_mutation, Overexpression, cell growth assay) PMID:30451685
- atp11: atp11delta (deletion, cell growth assay) PMID:22806344; atp11delta (deletion, cell growth assay) PMID:27053105
- hsp9 (lipid-binding protein Hsp9): hsp9delta (deletion, cell growth assay) PMID:22806344
- bun107: bun107delta (deletion, cell growth assay) PMID:22806344
- his2: his2delta (deletion, cell growth assay) PMID:22806344
- rex1: rex1delta (deletion, cell growth assay) PMID:37787768
- SPOM_SPAC186.07C: SPAC186.07cdelta (deletion, cell growth assay) PMID:37787768
- mtx1: mtx1delta (deletion, cell growth assay) PMID:27053105
- abo1: abo1delta (deletion, cell growth assay) PMID:22806344
- fkh2: fkh2delta (deletion, cell growth assay) PMID:37787768
- uge1: uge1delta (deletion, cell growth assay) PMID:22806344
- rpl3202: rpl3202delta (deletion, cell growth assay) PMID:34984977
- tsp0: tsp0delta (deletion, cell growth assay) PMID:27053105
- SPOM_SPCC825.01: SPCC825.01delta (deletion, cell growth assay) PMID:37787768
- SPOM_SPNCRNA.989: SPNCRNA.989delta (deletion, cell growth assay) PMID:34984977
- SPOM_SPCC1494.08C: SPCC1494.08cdelta (deletion, cell growth assay) PMID:34984977
- ckk2: ckk2delta (deletion, cell growth assay) PMID:37787768
- mas5: mas5delta (deletion, cell growth assay) PMID:37787768
- SPOM_SPAC56F8.12: SPAC56F8.12delta (deletion, cell growth assay) PMID:22806344
- yox1: yox1delta (deletion, cell growth assay) PMID:37787768
- cpp1: cpp1delta (deletion, cell growth assay) PMID:27053105
- nbs1: nbs1delta (deletion, cell growth assay) PMID:37787768
- dri1: dri1delta (deletion, cell growth assay) PMID:34984977
- ccq1: ccq1delta (deletion, cell growth assay) PMID:37787768
- cut4: cut4-533 (unknown, Not assayed or wild type, cell growth assay) PMID:8918880
- tom7: tom7delta (deletion, cell growth assay) PMID:27053105
- eos1: eos1delta (deletion, cell growth assay) PMID:22806344
- dsc3: dsc3-226* (partial_amino_acid_deletion, Not assayed or wild type, cell growth assay) PMID:28821619; dsc3-G97* (partial_amino_acid_deletion, Not assayed or wild type, cell growth assay) PMID:28821619; dsc3delta (deletion, cell growth assay) PMID:22806344; 2 more
- dre4: dre4delta (deletion, cell growth assay) PMID:37787768
- sym1: sym1delta (deletion, cell growth assay) PMID:34984977
- med20: med20delta (deletion, cell growth assay) PMID:27053105
- SPOM_SPNCRNA.941 (ncRNA): SPNCRNA.236delta145-922 (partial_nucleotide_deletion, cell growth assay) PMID:34984977
- tea2: tea2delta (deletion, cell growth assay) PMID:37787768
- his3: his3delta (deletion, cell growth assay) PMID:22806344
- SPOM_SPBC1604.03C: SPBC1604.03cdelta (deletion, cell growth assay) PMID:27053105
- dsc5: dsc5delta (deletion, cell growth assay) PMID:22086920; dsc5-127* (partial_amino_acid_deletion, Not assayed or wild type, cell growth assay) PMID:28821619; dsc5-T126* (partial_amino_acid_deletion, Not assayed or wild type, cell growth assay) PMID:22086920; 4 more
- cdc48: cdc48-E319K (amino_acid_mutation, Not assayed or wild type, cell growth assay) PMID:28821619; cdc48-E319K (amino_acid_mutation, Not assayed or wild type, cell growth assay) PMID:22086920; cdc48-E725D (amino_acid_mutation, Not assayed or wild type, cell growth assay) PMID:22086920; 6 more
- atg8: atg8delta (deletion, cell growth assay) PMID:30451685
- pms1 (MutL family mismatch-repair protein Pms1): pms1delta (deletion, cell growth assay) PMID:22806344
- vps26: vps26delta (deletion, cell growth assay) PMID:27053105
- SPOM_SPCC1259.16: SPCC1259.16delta (deletion, cell growth assay) PMID:37787768
- his5: his5delta (deletion, cell growth assay) PMID:22806344
- vps66 (acyltransferase): vps66delta (deletion, cell growth assay) PMID:27053105
- pnk1: pnk1delta (deletion, cell growth assay) PMID:27053105
- ctp1: ctp1delta (deletion, cell growth assay) PMID:27053105
- SPOM_SPBC12C2.03C: SPBC12C2.03cdelta (deletion, cell growth assay) PMID:27053105
- mre11: mre11delta (deletion, cell growth assay) PMID:27053105
- syt22: syt22delta (deletion, cell growth assay) PMID:37787768
- snz1: snz1delta (deletion, cell growth assay) PMID:27053105
- erf2: erf2delta (deletion, cell growth assay) PMID:37787768
- dsc1 (ubiquitin-protein ligase E3): dsc1delta (deletion, cell growth assay) PMID:22806344; dsc1delta (deletion, cell growth assay) PMID:23729666; dsc1delta (deletion, cell growth assay) PMID:27053105; 4 more
- gpa2: gpa2delta (deletion, cell growth assay) PMID:27053105
- mef2: gfm2delta (deletion, cell growth assay) PMID:27053105
- atp18: atp18delta (deletion, cell growth assay) PMID:22806344
- arb1: arb1delta (deletion, cell growth assay) PMID:37787768
- lcf1: lcf1delta (deletion, cell growth assay) PMID:22806344
- elp3: elp3delta (deletion, cell growth assay) PMID:27053105
- nap1: nap1delta (deletion, cell growth assay) PMID:27053105
- mga2: mga2delta (deletion, cell growth assay) PMID:22806344; mga2delta (deletion, cell growth assay) PMID:27053105
- hem25: hem25delta (deletion, cell growth assay) PMID:22806344
- are1: are1delta (deletion, cell growth assay) PMID:27053105
- mpc2: mpc2delta (deletion, cell growth assay) PMID:37787768
- pqr1: pqr1delta (deletion, cell growth assay) PMID:22806344
- sod2: sod2delta (deletion, cell growth assay) PMID:27053105
- ogm4: ogm4delta (deletion, cell growth assay) PMID:37787768
- sum3: sum3-599->stop (partial_amino_acid_deletion, Not assayed or wild type, cell growth assay) PMID:28821619; sum3-A1265T (nucleotide_mutation, Not assayed or wild type, cell growth assay) PMID:28821619
- amk2 (serine/threonine protein kinase AMPK (beta) regulatory subunit Amk2): amk2delta (deletion, cell growth assay) PMID:27053105
- lub1: lub1delta (deletion, cell growth assay) PMID:22806344
- sno1: sno1delta (deletion, cell growth assay) PMID:27053105
- rpl39 (60S ribosomal protein eL39 RPL39): rpl39delta (deletion, cell growth assay) PMID:37787768
- rud3: rud3delta (deletion, cell growth assay) PMID:22806344
- lat1: lat1delta (deletion, cell growth assay) PMID:27053105
- pyp1: pyp1delta (deletion, cell growth assay) PMID:34984977
- zhf1: zhf1delta (deletion, cell growth assay) PMID:22806344; zhf1delta (deletion, cell growth assay) PMID:11886869; zhf1delta (deletion, cell growth assay) PMID:27053105
- rho2: rho2delta (deletion, cell growth assay) PMID:34984977
- puf2: puf2delta (deletion, cell growth assay) PMID:22806344
- ppr6: ppr6delta (deletion, cell growth assay) PMID:27053105
- scp1: scp1-W568* (partial_amino_acid_deletion, Not assayed or wild type, cell growth assay) PMID:28821619; scp1-408->stop (partial_amino_acid_deletion, Not assayed or wild type, cell growth assay) PMID:28821619; scp1-M1 (amino_acid_mutation, Not assayed or wild type, cell growth assay) PMID:25771684; 5 more
- tif308: tif308delta (deletion, cell growth assay) PMID:27053105
- ppr7: ppr7delta (deletion, cell growth assay) PMID:27053105
- nrm1: nrm1delta (deletion, cell growth assay) PMID:37787768
- vps17: vps17delta (deletion, cell growth assay) PMID:27053105
- atp2: atp2delta (deletion, cell growth assay) PMID:37787768
- pka1: pka1delta (deletion, cell growth assay) PMID:27053105
- rbd2: rbd2-G246R (amino_acid_mutation, Not assayed or wild type, cell growth assay) PMID:27655872; rbd2-G244R (amino_acid_mutation, Not assayed or wild type, cell growth assay) PMID:27655872; rbd2delta (deletion, cell growth assay) PMID:27655872
- sty1: sty1delta (deletion, cell growth assay) PMID:27053105
- rps2302: rps2302-G6D (amino_acid_mutation, Not assayed or wild type, cell growth assay) PMID:29083304; rps2302delta (deletion, cell growth assay) PMID:29083304
- cyc1: cyc1delta (deletion, cell growth assay) PMID:37787768
- his7: his7delta (deletion, cell growth assay) PMID:22806344
- kgd1: kgd1delta (deletion, cell growth assay) PMID:22806344
- trx2: trx2delta (deletion, cell growth assay) PMID:27053105
- mms1: mms1delta (deletion, cell growth assay) PMID:27053105
- ltv1: ltv1delta (deletion, cell growth assay) PMID:37787768
- hem14: hem14delta (deletion, cell growth assay) PMID:22806344
- mub1: mub1delta (deletion, cell growth assay) PMID:37787768
- caa1: caa1delta (deletion, cell growth assay) PMID:22806344
- shr3 (chaperone protein Shr3): shr3delta (deletion, cell growth assay) PMID:27053105
- SPOM_SPAC9.02C: SPAC9.02cdelta (deletion, cell growth assay) PMID:37787768
- vps35: vps35delta (deletion, cell growth assay) PMID:27053105
- mcl1: mcl1delta (deletion, cell growth assay) PMID:22806344
- sft1: sft1delta (deletion, cell growth assay) PMID:37787768
- nro1: nro1delta (deletion, cell growth assay) PMID:29083304; nro1-P6D (amino_acid_mutation, Not assayed or wild type, cell growth assay) PMID:29083304; nro1-G8D (amino_acid_mutation, Not assayed or wild type, cell growth assay) PMID:29083304; 1 more
- ecm33: ecm33delta (deletion, cell growth assay) PMID:37787768
- dsc4: dsc4delta (deletion, cell growth assay) PMID:22806344; dsc4delta (deletion, cell growth assay) PMID:27053105; dsc4delta (deletion, cell growth assay) PMID:21504829
- SPOM_SPBC577.11: SPBC577.11delta (deletion, cell growth assay) PMID:22806344
- dcd1: dcd1delta (deletion, cell growth assay) PMID:37787768
- spc2 (signal peptidase subunit Spc2): spc2delta (deletion, cell growth assay) PMID:37787768
- php3: php3delta (deletion, cell growth assay) PMID:22806344
- atp1: atp1delta (deletion, cell growth assay) PMID:22806344; atp1delta (deletion, cell growth assay) PMID:37787768
- his6: his6delta (deletion, cell growth assay) PMID:22806344
- fsh2: fsh2delta (deletion, cell growth assay) PMID:34984977
- dad2: dad2delta (deletion, cell growth assay) PMID:34984977
- sim3 (CENP-A chaperone, NASP family, Sim3): sim3delta (deletion, cell growth assay) PMID:37787768
- brl2: brl2delta (deletion, cell growth assay) PMID:37787768
- did4: did4delta (deletion, cell growth assay) PMID:27053105
- dap1: dap1delta (deletion, cell growth assay) PMID:22806344; dap1-Y83H (amino_acid_mutation, Not assayed or wild type, cell growth assay) PMID:36090151; dap1-Y83F (amino_acid_mutation, Not assayed or wild type, cell growth assay) PMID:36090151
- SPOM_SPAC27E2.03C: ola1delta (deletion, cell growth assay) PMID:37787768
- int6: int6delta (deletion, cell growth assay) PMID:37787768
- rps2402: rps2402delta (deletion, cell growth assay) PMID:34984977; rps2402delta (deletion, cell growth assay) PMID:27053105
- reb1: reb1delta (deletion, cell growth assay) PMID:27053105
- ccr4: ccr4delta (deletion, cell growth assay) PMID:27053105
- ufd1: ufd1-5 (amino_acid_mutation, Knockdown, cell growth assay) PMID:28821619; ufd1-7 (amino_acid_mutation, Knockdown, cell growth assay) PMID:28821619; ufd1-8 (amino_acid_mutation, Knockdown, cell growth assay) PMID:28821619
- pap1: pap1delta (deletion, cell growth assay) PMID:22806344
- apl5: apl5delta (deletion, cell growth assay) PMID:22806344
- coq4: coq4delta (deletion, cell growth assay) PMID:27053105
- rad51: rad51delta (deletion, cell growth assay) PMID:22806344; rad51delta (deletion, cell growth assay) PMID:27053105
- tlg2: tlg2delta (deletion, cell growth assay) PMID:22806344
- pfl8: pfl8delta (deletion, cell growth assay) PMID:34984977
- zfs1: zfs1delta (deletion, cell growth assay) PMID:22806344
- otg2: otg2delta (deletion, cell growth assay) PMID:22806344; otg2delta (deletion, cell growth assay) PMID:27053105
- sec6102: ssh1delta (deletion, cell growth assay) PMID:27053105
- vps32: vps32delta (deletion, cell growth assay) PMID:27053105
- rlc1 (myosin II regulatory light chain Rlc1): rlc1delta (deletion, cell growth assay) PMID:37787768
- mnr2: mnr2-GA1 (amino_acid_mutation, Not assayed or wild type, cell growth assay) PMID:16444015
- ada2: ada2delta (deletion, cell growth assay) PMID:22806344
- oxa102: oxa102delta (deletion, cell growth assay) PMID:22806344
- rps3001: rps3001delta (deletion, cell growth assay) PMID:37787768
- csi1: csi1delta (deletion, cell growth assay) PMID:37787768
- SPOM_SPCC965.13: SPCC965.13delta (deletion, cell growth assay) PMID:22806344
- tfs1: tfs1delta (deletion, cell growth assay) PMID:34984977
- erp2: erp2delta (deletion, cell growth assay) PMID:37787768
- tsr402: tsr402delta (deletion, cell growth assay) PMID:22806344
- ipk1: ipk1delta (deletion, cell growth assay) PMID:37787768
